# Posterior polymorphous corneal dystrophy

Organism: Homo sapiens
Source: Enrichr library Jensen DISEASES
Set type: genes associated with a disease
Resource: http://diseases.jensenlab.org/

Genes (28):
CAPN6, H3C4, H3C7, H3C8, PREX2, COL4A4, H3C11, VSX1, OVOL2, SLC4A11, ITGBL1, YIPF2, NALCN, H3C1, SLC24A3, COL4A5, DZANK1, TMOD1, RBBP9, COL8A1, KIF3B, H3C10, COL4A3, H3C2, ZNF133,
COL8A2, NDFIP2, SCP2D1
